GO0045351 type i interferon biosynthetic process
Homo sapiens, miEAA, miRWalk GO mature

microRNAs (5):
hsa-miR-106b-5p, hsa-miR-146a-5p, hsa-miR-155-5p, hsa-miR-203a-3p, hsa-miR-98-5p
